Organism: Homo sapiens
Source: miEAA, NPInter precursor

microRNAs (4):
hsa-mir-107, hsa-mir-181d, hsa-mir-6807, hsa-mir-181c

microRNA set: ZSWIM8
